# MEF2D (myocyte enhancer factor 2D)

Organism: Homo sapiens
Source: ChIP-Atlas target genes
Method: ChIP-seq peaks within 1 kb of the transcription start site, averaged over public experiments; at most 1,000 genes are listed

Genes ranked by mean peak score (1000):
DEPP1, NR4A1, CCDC59, DNAJB2, MEF2A, OXR1, KLF6, CCL3, TMED1, MEF2D, ZNF595, NFX1, NPAS4, CCNL1, HDAC9, HDAC5, RNF187, GP1BB, ANKRD40, CLDN12, XKR7, EFR3A, ZBED5, MTRNR2L2, ATF3,
WDR74, JUN, CCL3L3, CCL3L1, RHOB, TAF6, CNPY4, FDXACB1, MAD2L1BP, GTPBP2, RPL32, CDCA7, PNRC1, ADGRD1, TRAPPC2, OFD1, BZW2, NDUFAB1, SDE2, KLF7, CNKSR3, A2M, WDR37, FSD2, IQSEC3,
POLR3E, RHEB, ABCB4, ZC3H4, INSM2, WASF1, CDC40, HTR5A, RIOK2, PRELID3A, MTRNR2L8, OSTC, PSAP, HSPB1, KDM3A, PHF5A, ACO2, SMG6, KMO, RAPGEF6, TRIM38, TRAF3IP3, RAB37, DENND2D, MRPL53,
POLDIP3, SIRT4, MYBPHL, MAP1LC3B2, H4C15, H4C14, SCRIB, HMGA1, IKZF3, FLOT1, CELSR3, BTRC, ZSCAN31, CASC3, PPP1R3A, SMIM30, TCTA, RHOA, SLC17A5, EXOSC6, LY9, LAIR1, H4C12, NDUFS7, SLC41A1,
H4C3, MEF2C, IRF9, PIK3R3, VWA7, TLR5, SECISBP2, FOXP1, CCNB1IP1, NME1-NME2, NME1, YWHAH, DNM2, NUDT7, NREP, DMC1, TSSC4, IL3RA, DACT3, GPR137, SMG5, H2BC5, MYBPH, HSDL2, TIMM13,
POLR2J3, OPLAH, LMNA, L1CAM, VIPR1, RANBP3, SLC24A2, SP2, NUF2, ATP2C1, H1-4, STING1, TOMM40, GLRA1, CXCL11, NAPSA, ZFAND5, SUN1, C12orf57, DHRS3, HSD11B1, PREPL, CAMKMT, RPS7, CXXC1,
ERLIN2, KDM5D, STX16, CRLS1, RASGRP3, SPINK4, FNBP4, HSPBP1, NRL, DCAF11, CDIP1, CCAR2, SIRT7, WNT10B, SPHK1, EYA1, IL19, UGT1A7, ACADM, RGL2, PPP1R15A, NEURL2, CTSA, ERCC1, HDAC7,
ZNF658, BPI, PPP6R1, RCOR3, TMEM242, PEX3, ADAT2, PAXBP1, KLF2, TFPT, PRPF31, MED23, GTF2H4, NUDT5, CDC123, GAS6, SHLD1, RASGRP2, EIF2D, TRIP4, DVL2, ABCD2, ZNF24, VPS29, RAD9B,
MRPL34, GBA1, RBL1, KMT2A, KAT7, DCP1A, PPP5D1P, CALM3, SNRPB, AGAP4, OPN3, CHML, HBD, CXCL8, CPLX2, ZNF296, GEMIN7, SLC39A3, CPNE5, STAT6, DPY19L4, TSLIG1, RBBP4, MTF2, HSPE1-MOB4,
HSPE1, HSPD1, ZC3H6, STAR, HEMK2, HEATR5A, DHRS9, GSTA4, PARP1, CD68, UBE2Q1, MICAL1, PHF1, SSBP1, MTBP, MRPL13, RNF149, ARHGEF2, PICALM, EPHA10, FRA10AC1, MAP3K7CL, MIA2, SEPTIN5, H4C11,
NEK6, MYOM2, C11orf24, TOR1AIP1, CCNC, IER3, SLC7A6OS, PRMT7, TMEM259, DHX8, USPL1, HMGB1, MRPS31, PARP2, ZNF335, VIPR2, TBL1X, SMIM11B, SMIM11, RPS26, TMEM9, RBBP5, KANSL3, CLPX, LAMP1,
ARID5B, SEC24C, ZNF165, H1-2, CLTC, SMARCD2, H3C2, METTL9, TSC1, GFI1B, SUPT7L, SLC4A1AP, PPCDC, ZBTB45, KAT6A, UTP3, BARHL1, RXFP1, RPL27, DNAJC28, SF3A3, SELENOH, GABARAP, LZTS2, CCL5,
C5orf15, BRWD1, SLC7A6, CCDC28A, G6PC3, TMEM101, SCFD1, ZNF513, SKIC2, NELFE, RMND1, NDUFS3, KBTBD4, DCPH1, STAT3, UBE3B, IPO4, TIGD1, PDCL3, EIF4E2, PIH1D2, NKAPD1, FAAP20, ERAP1, EIF1AD,
BANF1, NUP155, VIRMA, VTA1, NMBR, SOD2, SNRPE, NR1H3, ATP8B2, ACP2, PINK1, NGLY1, DYNLT4, BTBD19, MARCHF7, SEC14L1, SYNCRIP, KAT5, TXNDC17, KIAA0753, CAMTA1, SLCO2A1, RPL11, IL4I1, RPL5,
ABCC6, DAXX, MRPL44, CCNI, ZNF292, PSMF1, RWDD1, RALY, LRRC59, CENPH, AATF, UCHL5, RO60, WDR36, STRIP1, INTS12, GSTCD, SNRPB2, OPA1, WTAP, TPR, ODR4, AARS2, TUBGCP6, ILF3,
MEMO1, PSMD3, KRR1, GTF3C3, TLDC2, IQGAP2, PSMD9, HPD, SCNM1, LYSMD1, CCDC124, PSMC3, NOP16, ITGB3BP, HIGD2A, EFCAB7, WASHC2C, TOR4A, CHGB, ZCCHC4, VPS28, COA6, TRIB1, NRAS, STX18,
BARD1, SH2B2, MRPL54, APBA3, H2BC18, PLEKHM3, NUP54, POLK, CERT1, RABGGTA, MRPL21, LEMD3, IGHMBP2, ATG101, PAFAH2, UFD1, CDC45, CCDC88A, COPS7A, POLR3B, NAT10, PTPRO, COMMD1, CCT4, ZCCHC3,
MRPL45, SLC44A1, DNAJB12, SF3B6, NR3C1, FAM228B, SPATA2, PRKDC, MCM4, TBPL1, PAK1IP1, C6orf52, NUBP1, MRPS23, JRK, AKR1B1, SCYL3, LYN, SH2B1, COPS7B, AP3S2, MCOLN1, RFC1, MFF, COX18,
ZNF76, DENND4B, C3orf86P, TRAF6, RAG1, DDN, TCF3, MDM4, NOC3L, H2BC4, H2AC6, EBAG9, TDP2, DTD2, ACOT13, WWOX, HAL, MOB4, TTI2, SNAP25, FNTA, KNL1, PANK1, RBM28, TMEM222,
CCDC107, CNOT10, TRUB2, COQ4, PDE12, FAM227B, DTWD1, ACTR3, STX6, YIPF2, TIMM29, SBNO1, DSTYK, CCDC97, BMS1, HPCA, DHX40, AP1G1, ZNF408, ARHGAP1, SCAND1, DDX1, PRPSAP1, DDX18, KLHL20,
ZNF219, NFE2L2, FOXN2, CDKL3, NDUFAF1, TCF4, ASB16, LOC112694756, ZNF397, P2RY12, DCAF10, RPS3A, CTU1, SPG11, MTIF2, CDK12, TMEM18, OXA1L, HUS1, CHD8, UBE2B, MRPS15, KCTD9, INKA2, FAM131A,
DDX20, CDCA2, TINF2, TIMM9, SSBP2, KIAA0586, RNF139, CSTF1, AURKA, ZNF451, MRPS14, ZCCHC7, FAM86B1, ATXN7L2, EIF3E, CDIPT, SLC45A4, SIX5, FBXW9, SMG7, KATNA1, POLG2, PIKFYVE, CALM2, CENPA,
RBM45, DPP9, PUS10, PEX13, TFAP4, NOL8, CENPP, COPS4, ESCO1, EIF3B, UQCC6, UGGT1, ARL6IP1, ZNF85, TMEM41A, INTS10, HECTD1, H4C2, ZNF524, ZNF341, FIZ1, CYP20A1, TATDN3, SNX17, NSL1,
NDUFB3, HYCC2, EIF2B4, RPL31, PM20D2, CHMP7, AGT, ZFAND3, POLE4, RMND5A, CES1, IL1RN, TOX4, RAB2B, NBN, P2RY8, RTTN, ZMPSTE24, TXNIP, SMG8, REXO4, HDAC2, YJU2, EIF4A2, ZC3H10,
RAD51AP2, NRSN2, CMSS1, NOL7, RPS6KB1, DBI, C2orf76, AURKAIP1, PPIP5K2, GIN1, EIF2B5, ANKRD36C, EVI5, PPP1R11, HIBCH, ZNF576, SYNPO2L, IRGQ, CDK5RAP1, ATAD2, ACSL1, LHFPL5, RRP15, HDAC4, RPL37,
KDM5A, CCDC77, SLC2A4, DCLRE1B, AP4B1, SCAMP3, MRPS18C, HELQ, CFAP20, CFAP418, ATP5MC2, SPNS1, SAYSD1, MAPK8IP2, GTF2H2C_2, YARS1, S100PBP, UTP11, COPS8, LAT2, BRF2, SPAG5, ZNF3, GTF2IRD2B, LZTR1,
GTF2H2C, P4HB, LUC7L2, FMC1-LUC7L2, FMC1, DDX41, PIP4K2B, ARHGEF18, TRMT61B, RPS20, ATR, USP30, EEF1A1, SIRT1, POLE3, C9orf43, ZER1, RPL24, PMVK, PRKCI, YTHDF3, GABPA, ELF2, ATP5PF, TBCB,
POLR2I, VPS13B, VDAC2, SLC39A14, ALKBH3, TEFM, POFUT3, ARFGEF2, AXIN2, RNFT1, POLR1H, TBL3, HEXIM1, TTLL12, ANKRD36, TRPC4AP, STAM2, MAN2C1, CXCL2, MAZ, LRRC37A3, FITM1, ZFYVE27, PGBD2, H2BC21,
H2AC21, H2AC20, GFI1, RTEL1, PRMT5, ERI1, SAR1B, SST, MRPL38, SPOP, DMAP1, PDAP1, FUT5, BUD31, SGF29, RPS10-NUDT3, RPS10, IPO13, ETV4, ZNF398, SNRPD1, C6orf89, MYH7B, GSS, CDC73,
LUC7L, LSG1, RNASEH1, NDUFAF5, MRPL27, KRABD2, ESF1, EME1, SRSF7, SLC35E2A, MNAT1, WHR1, DXO, TMEM230, TMEM248, ITFG2, ZBTB40, INO80B, FCGR1A, YJU2B, NELFA, PABPN1, IFT38, RHBDD1, GMFG,
BRIX1, ATXN2, POLR2C, NUP214, SH3GL1, PSMA1, TRMO, POLG, GFM1, CDC16, NSFL1C, SPHK2, RPL18, CCDC174, ZSCAN25, VPS33A, RANBP2, ARNT, ZSCAN30, NUP107, UBE2D3, SLC24A1, RFFL, INTS14, PSMA6,
CIPC, TCERG1, DHPS, INO80C, IFNAR1, ERCC5, PNPT1, STX4, SLC33A1, ALG10B, TOP3B, ST3GAL1, NDC80, METTL4, GSN, CNPY3, SPATC1L, RPS8, ZNF383, SFSWAP, RRN3, NFKBIA, SLC33A2, MDP1, COX16,
PRKAB2, CHD1L, CCNG2, TFAM, MITD1, ANKRD36B, SECISBP2L, TOMM22, NLRP3, GDAP1, MRPL48, ABT1, ZNF286A, METTL1, EEF1AKMT3, NHEJ1, ZBTB4, TANK, SNRPC, POLR2A, CTNNB1, DYNLT2, GPX1, ERMARD, ASXL1,
TMA16, DYNC2I2, COX20, ALOX5AP, UBE2I, USP17L5, USP17L30, USP17L29, USP17L28, USP17L27, USP17L26, USP17L25, USP17L24, TBL1XR1, SENP1, PFKM, LSM10, RGS3, PTP4A2, GALK2, COPS2, CWC25, WDPCP, TREM2, TAF8,
ST3GAL3, MDH1, RPS15, RPL29, PRRG2, NOSIP, C19orf53, DUSP6, PER1, H4C4, UBOX5, TAB1, SLC22A4, FASTKD5, SNAP47, JMJD4, GSPT1, COQ9, CIAPIN1, REXO5, NDUFAF6, ERI2, TIGD5, EEF1D, EIF2B3,
TPRKB, PRKAG1, NACA, LIN37, SEC22B, RBSN, PPIL4, PCBP2, YTHDF2, KDM1A, IMPDH2, SUMF2, MRPL3, VMAC, NDUFA11, ATF6, UBFD1, EARS2, DYRK1B, SMARCAL1, PPIL1, NUS1, MRPL39, CCL20, ATP5MC3,
CTR9, PPP4R3B, PALB2, DCTN5, PTK2, KMT2D, SEC62, DRG2, SRSF6, FITM2, DHX33, ZCWPW1, TYROBP, MEPCE, RPL10A, RFXANK, ITPRIP, BORCS8, ASNS, ZNF561, ZNF444, GTF2H2, ZNF436, HNRNPA1L2, GRPEL2,
E2F6, WASHC5, SUGT1, STK4, SRCAP, NSMCE2, LOC730183, DIAPH1, INTS4, EDC4, UBB, ATP5F1E, TRIAP1, ZDHHC6, VTI1A, TACO1, TSLIG3B, NOL10, PEX39, PRRC2A, USP37, TMEM68, TGS1, TBC1D22A, SRSF3,
CNOT9, PPIL3, NIF3L1, MDC1, HNRNPD, HIF1AN, FRG1, DUSP28, BRMS1L, ANKMY1, PYGO2, LOC101928120, KDSR, ZC3H7A, TRNAU1AP, RSPH3, BCLAF1, ZNF337, TSN, SNAPC5, TKTL1, THSD4, TEX28, RNF130, LNPEP,
KCTD5, CHCHD5, CD2BP2, H4C8, H3-3A, ATAD2B, ARID4A, TAF3, POLR3F, NCBP3, GNB2, FUS, EXOC2, DZANK1, POLR3D, ITPR1, EFTUD2, CMTR2, DNAAF19, PHIP, MRPL1, OR8G2P, SACM1L, MRPL40, HIRA
